# PMC9338292-41467 2022 32098 MOESM13 ESM.xlsx-FigS5i-Nascent 1Hr Up

Organism: Homo sapiens
Source: Enrichr library Rummagene signatures
Set type: gene sets mined from supplementary tables of open-access papers
Resource: https://rummagene.com/

Labelled up (119):
- ABCA5 (ATP binding cassette subfamily A member 5)
- ARRDC3 (arrestin domain containing 3)
- ATF3 (activating transcription factor 3)
- BMP2 (bone morphogenetic protein 2)
- BTG1 (BTG anti-proliferation factor 1)
- BTG2 (BTG anti-proliferation factor 2)
- CCL20 (C-C motif chemokine ligand 20)
- CCN1 (cellular communication network factor 1)
- CFAP20DC (CFAP20 domain containing)
- CHAC1 (ChaC glutathione specific gamma-glutamylcyclotransferase 1)
- CHMP1B (charged multivesicular body protein 1B)
- CLMP (CXADR like cell adhesion molecule)
- CXCL1 (C-X-C motif chemokine ligand 1)
- CXCL2 (C-X-C motif chemokine ligand 2)
- CXCL3 (C-X-C motif chemokine ligand 3)
- CXCL5 (C-X-C motif chemokine ligand 5)
- CXCL6 (C-X-C motif chemokine ligand 6)
- CYP1A1 (cytochrome P450 family 1 subfamily A member 1)
- CYP1B1 (cytochrome P450 family 1 subfamily B member 1)
- DDIT3 (DNA damage inducible transcript 3)
- DDIT4 (DNA damage inducible transcript 4)
- DDT (D-dopachrome tautomerase)
- DDTL (D-dopachrome tautomerase like)
- DUSP1 (dual specificity phosphatase 1)
- DUSP10 (dual specificity phosphatase 10)
- DUSP8 (dual specificity phosphatase 8)
- EDN1 (endothelin 1)
- EGR1 (early growth response 1)
- ESM1 (endothelial cell specific molecule 1)
- ETS2 (ETS proto-oncogene 2, transcription factor)
- FAM110B (family with sequence similarity 110 member B)
- FCMR (Fc mu receptor)
- FGGY (FGGY carbohydrate kinase domain containing)
- FOSB (FosB proto-oncogene, AP-1 transcription factor subunit)
- GADD45A (growth arrest and DNA damage inducible alpha)
- GEM (GTP binding protein overexpressed in skeletal muscle)
- GREM1 (gremlin 1, DAN family BMP antagonist)
- H1-0 (H1.0 linker histone)
- H1-10 (H1.10 linker histone)
- H1-2 (H1.2 linker histone, cluster member)
- H1-4 (H1.4 linker histone, cluster member)
- H2AC20 (H2A clustered histone 20)
- H2AC25 (H2A clustered histone 25)
- H2AC4 (H2A clustered histone 4)
- H2AC8 (H2A clustered histone 8)
- H2AJ (H2A.J histone)
- H2BC11 (H2B clustered histone 11)
- H2BC13 (H2B clustered histone 13)
- H2BC26 (H2B clustered histone 26)
- H2BC5 (H2B clustered histone 5)
- H3C13 (H3 clustered histone 13)
- H3C14 (H3 clustered histone 14)
- H3C15 (H3 clustered histone 15)
- H3C2 (H3 clustered histone 2)
- HCAR2 (hydroxycarboxylic acid receptor 2)
- HCAR3 (hydroxycarboxylic acid receptor 3)
- HERPUD1 (homocysteine inducible ER protein with ubiquitin like domain 1)
- HINT2 (histidine triad nucleotide binding protein 2)
- HMGCS1 (3-hydroxy-3-methylglutaryl-CoA synthase 1)
- HRH1 (histamine receptor H1)
- HS3ST1 (heparan sulfate-glucosamine 3-sulfotransferase 1)
- HSPA5 (heat shock protein family A (Hsp70) member 5)
- IER3 (immediate early response 3)
- IGFBP3 (insulin like growth factor binding protein 3)
- IL1A (interleukin 1 alpha)
- IL1B (interleukin 1 beta)
- IL1RN (interleukin 1 receptor antagonist)
- IL20 (interleukin 20)
- IL24 (interleukin 24)
- IL33R (interleukin 33 receptor)
- INHBA (inhibin subunit beta A)
- INSIG1 (insulin induced gene 1)
- IRF6 (interferon regulatory factor 6)
- JUN (Jun proto-oncogene, AP-1 transcription factor subunit)
- JUND (JunD proto-oncogene, AP-1 transcription factor subunit)
- KLF6 (KLF transcription factor 6)
- KRT33A (keratin 33A)
- LURAP1L (leucine rich adaptor protein 1 like)
- MAP3K8 (mitogen-activated protein kinase kinase kinase 8)
- MCL1 (MCL1 apoptosis regulator, BCL2 family member)
- MMP1 (matrix metallopeptidase 1)
- MT1X (metallothionein 1X)
- MT2A (metallothionein 2A)
- NEDD9 (neural precursor cell expressed, developmentally down-regulated 9)
- NFKBIA (NFKB inhibitor alpha)
- NFKBIZ (NFKB inhibitor zeta)
- NR4A1 (nuclear receptor subfamily 4 group A member 1)
- NR4A2 (nuclear receptor subfamily 4 group A member 2)
- PHLDA1 (pleckstrin homology like domain family A member 1)
- PIGA (phosphatidylinositol glycan anchor biosynthesis class A)
- PMAIP1 (phorbol-12-myristate-13-acetate-induced protein 1)
- PNRC1 (proline rich nuclear receptor coactivator 1)
- PPP1R15A (protein phosphatase 1 regulatory subunit 15A)
- PRDM1 (PR/SET domain 1)
- PTGS2 (prostaglandin-endoperoxide synthase 2)
- RASSF5 (Ras association domain family member 5)
- RCAN1 (regulator of calcineurin 1)
- RIPK2 (receptor interacting serine/threonine kinase 2)
- RND3 (Rho family GTPase 3)
- SERPINB13 (serpin family B member 13)
- SERPINB2 (serpin family B member 2)
- SGK1 (serum/glucocorticoid regulated kinase 1)
- SHISA2 (shisa family member 2)
- SLC2A14 (solute carrier family 2 member 14)
- SLC2A3 (solute carrier family 2 member 3)
- SLC30A1 (solute carrier family 30 member 1)
- SLC4A4 (solute carrier family 4 member 4)
- SLCO4C1 (solute carrier organic anion transporter family member 4C1)
- SMYD3 (SET and MYND domain containing 3)
- TIPARP (TCDD inducible poly(ADP-ribose) polymerase)
- TM4SF1 (transmembrane 4 L six family member 1)
- TNFAIP3 (TNF alpha induced protein 3)
- TNFRSF21 (TNF receptor superfamily member 21)
- TRIML2 (tripartite motif family like 2)
- TSC22D3 (TSC22 domain family member 3)
- VEGFA (vascular endothelial growth factor A)
- VMP1 (vacuole membrane protein 1)
- WEE1 (WEE1 G2 checkpoint kinase)
- ZBTB2 (zinc finger and BTB domain containing 2)

Study: PMC9338292
